# RNA polymerase core enzyme binding

Organism: Canis lupus familiaris
Source: Gene Ontology annotations
Aspect: molecular function
Evidence codes: IEA electronic annotation

Binding to an RNA polymerase core enzyme, containing a specific subunit composition defined as the core enzyme.

Genes annotated directly (2):
- RPAP2 (RNA polymerase II associated protein 2): enables, IEA
- SCAF8 (SR-related CTD associated factor 8): enables, IEA

Further genes annotated to more specific terms (45):
ZNHIT6 MAF1 TAF7 RUVBL1 WAC PCF11 DHX9 GTF2A1 CCAR2 DRAP1 AHR LEO1 RPRD1A ERCC4 RECQL5 SMYD2 PCIF1 RRN3 NOP58 CTR9 PAF1 A0A8I3MZ12 ERBB2 RUVBL2 TCF4
RPRD2 TBP RPRD1B SUPT4H1 AGO2 A0A8I3N540 UVSSA FBL AGO1 ZNF326 SMYD3 GTF2B ELOF1 GTF2F1 SCAF4 RTF1 SCAF1 CDC73 GTF2E2 ESR1

Identifier: GO:0043175
Parent terms: is a RNA polymerase binding
Child terms with annotated genes: RNA polymerase II complex binding (43); RNA polymerase III core binding (1); RNA polymerase I core binding (2)
